Organism: Homo sapiens
Source: ChEA3 tissue library, osteoblast
Content: genes co-expressed with the factor in samples of this tissue

Co-expressed genes (300):
GIGYF2, RP11-857B24.3, OR51S1, RP11-440G2.2, RP1-21O18.3, RP11-290D2.5, MTCO3P4, MTND4P4, RP11-101P17.14, SMC4P1, WBP1LP4, CST13P, RP11-193F5.4, RPS26P35, KRT28, EXOC7P1, AC018641.7, LRP1, KIAA0930, LRRK2, RBM43, EPPIN-WFDC6, PIP4K2B, SDHCP1, ZBTB4,
EFCAB14, IL5, LYNX1, AC007253.1, MBTPS1, EVC, OR4C4P, RP11-1134I14.6, IFT172, EIF4EBP2, SAPCD2P4, CHD6, RP11-196I18.2, ERMAP, RP11-159H10.1, AC013470.8, MARCHF8, MTCO1P1, DCN, PDZRN3, NUMA1, ANTXR1, RP11-30H9.1, ARNT, CROT,
RNASEL, MTMR3, TUB, CCR7, TMEM248, VPS39, FAM20B, SNX29, EXOC6B, RBSN, REV3L, CBX7, FAM110B, MAVS, NACAP7, PLEKHM3, CYP2U1, RP11-46H11.2, CBFA2T2, CEP126, DSTYK, SLC9A9, C6orf89, FOSL2, MR1,
MEGF8, RBL2, SNX33, PSMA8, HFE, TMTC1, GAPDHP41, AC111200.7, IFT140, C1S, HECTD4, USP9YP21, MTHFR, ARID1B, HDAC4, IQCE, ID2, C3orf18, PRCP, ABCD1, SLIT3, SETP4, HUWE1, TRIM2, AF146191.6,
DZIP1, SIK2, GCNT1P4, MAN1C1, ZNF438, KIRREL1, BICRAL, TP53BP1, RP4-595K12.2, MUC20, BOC, MBD5, MLLT10P2, SEMA3B, TBC1D14, TMEM185A, GRAMD4, ZBTB44, CNPY4, SERPINA13P, CD99L2, HERC2, USP53, IGFBP4, ATP8B2,
TBC1D3P1, RBM33, FMOD, LRRN4CL, TGFBR3, NIPAL2, CYBRD1, DNAJC27, FNDC3A, GOLGA2P3Y, RP11-400K9.2, GBP2, LAMB2, PARD3B, R3HDM2, TTBK2, CAT, GTF2I, AC034198.7, LRRC27, SPTBN1, LY75, SNX21, AHNAK, SIK3,
TP53INP1, CEP68, PCYOX1, CREBBP, TNXB, NEK9, SLC40A1, VWA5A, ZFYVE9, WDFY3, ADCY9, TOR1AIP1, SLC12A7, RP11-77I22.4, BBS1, TMX4, RP11-290O12.1, CTB-133G6.1, MID1, TBC1D5, ABL1, SELENBP1, ZFP36L1, AC005522.6, FAR1P1,
CA10, PRRC2B, RP11-467H10.1, CICP14, IDS, EDA2R, MAN1A1, TCTN1, ZNF503, KLHL36, CCL1, SLC23A2, KLHL3, ZFP41, RALGAPA2, ZNF331, SLC9A8, ZSCAN29, CTB-127M13.1, JAKMIP3, RUNX1, WHRN, ERMP1, CBX6, ZNF619P1,
CES2, ATXN7L1, CALR4P, FYCO1, NBR1, ZKSCAN1, OGFOD1P1, SCAP, CUL9, FMR1, MINDY1, SMARCA2, XIAP, RDH10, RP1-96H9.5, ANKFY1, ACSS3, ARHGEF11, PBXIP1, ASH1L, GPR78, DLG5, PNPLA7, SMPDL3A, MTM1,
RP11-18O15.1, AF277315.13, PHF2, KANSL3, ZNF521, ANKRD24, AC011816.1, OR7E117P, TMEM184C, ADAM17, PHC3, C14orf132, KRIT1, ANGPTL1, AC136612.1, BBX, CTSF, TMEM140, OR2AO1P, RP11-396M11.1, IFT38, ARAP1, KCNK4, CDC14B, MAST3,
SLC25A27, CYP2A7, PRKAR1A, SETP7, KANK1, UBN2, NFATC4, MIA3, ANGPTL2, WDR19, ZCCHC24, FGF7, GPRASP1, PLPP7, ADCY4, DGLUCY, RUFY3, IQSEC1, RP11-263I1.1, OR13E1P, MEGF9, SLC48A1, ABHD15, DPYD, CREBL2,
ZNF75D, RP11-162G10.1, COQ8B, MLLT6, SLC38A4, ZDHHC1, RP11-822E23.6, NIPSNAP3B, PTGES, KMT2A, SESTD1, UNKL, THRA, SUDS3, INS-IGF2, IL38, MKLN1, DIS3L, PHF21A, KIAA1614, CMYA5, LRRC37A3, NBPF12, TMEM8B, FRY

Transcription factor: MECP2 (methyl-CpG binding protein 2)
